Term: lung fibroblast
Species: Homo sapiens
Database: TISSUES (Jensen lab), knowledge channel; confidence from 1 to 5
Identifier: BTO:0000764
Parent terms: is a fibroblast; part of lung
Aspect: BrendaTissueOBO

Genes annotated directly: confidence 4, UniProtKB-RC (46):
ADAP1 ARL6IP5 CACNA1B CACNA1C CALD1 CANT1 CC2D1A CCKBR CRIPTO DUT FAIM2 FERMT2 FLNC GOLT1B GPC1 HGF IFNGR2 IST1 KDELR1 LGALS1 LRRC8A MAP1B MAVS MIB2 NDFIP1
NDFIP2 PLEKHG5 PPP2R2A PSME1 PTGS1 PTP4A1 PTP4A3 SDC2 SDC4 SLC35B2 TIPRL TMED4 TMEM184B TWF1 UBE2V1 USE1 VCAN VOPP1 ZDHHC13 ZDHHC17 ZNF75D
